Disease: combined or isolated pituitary hormone deficiency 1
Species: Homo sapiens
Database: Rat Genome Database disease ontology annotations
Description: A combined pituitary hormone deficiency that has material basis in homozygous, compound heterozygous, or heterozygous mutation in the POU1F1 gene on chromosome 3p11.
Identifier: DOID:0061019
Synonyms: Combined Pituitary Hormone Deficiency 1; combined pituitary hormone deficiency, dominant/recessive; CPHD1
Parent terms: is a autosomal dominant disease; is a autosomal recessive disease; is a Facies; is a Multiple Abnormalities; is a combined pituitary hormone deficiency
Evidence codes: EXP inferred from experiment; IAGP association of genotype and phenotype

Genes annotated directly (4):
- POU1F1 (POU class 1 homeobox 1): EXP from CTD; IAGP from ClinVar; IAGP from OMIM; 8 more
- LHX3 (LIM homeobox 3): IAGP from ClinVar; IAGP from ClinVar PMID:28492532
- HESX1 (HESX homeobox 1): IAGP from ClinVar; IAGP from ClinVar PMID:28492532
- LHX4 (LIM homeobox 4): IAGP from ClinVar
